gga-miR-3594-5p
Gallus gallus, miRDB v6.0

Method: targets predicted by MirTarget, scored from 50 to 100; a score above 80 is most likely real

Predicted targets, score 80 to 90 (84):
ADGRD1, ALMS1, ANKRD13C, ARID5B, ARL2BP, BBX, CAPN15, CBX3, CHRNA8, CNR1, CPNE2, CTDSP1, DAAM1, DIO1, DIPK1B, FAM110B, FAM46C, FXYD6, GINS3, GPSM2, GZMK, HMGB1, ITFG2, ITGB3, KLHL24,
KLHL26, LOC100859850, LOC424740, MAP3K1, MGA, MLXIP, MPC1L, MXI1, MYPN, NEK6, NFIB, NFX1, NKAPL, NME1, NSMF, NTRK2, OPN4-1, PALM2AKAP2, PEX16, PGPEP1, PHKA2, PIAS1, PISD, PKD1, PLEKHD1,
PLEKHO1, PLXNC1, PPIF, PRDX3, PRPF38B, PRR14L, RAB11A, RAB11FIP2, RAB14, RAB18, RALY, RFX6, RNFT2, SAR1B, SCAMP4, SEC24C, SEC63, SERP1, SETD5, SHISA1, SMYD3, SPPL2C, ST8SIA2, STK32C, TEAD1,
TIMM22, TM6SF1, TMEM184A, TTYH3, UBE4A, VCAM1, WFS1, ZBTB20, ZNF106

Predicted targets, score 90 to 100 (27):
- ATRN (attractin)
- CELF1 (CUGBP Elav-like family member 1)
- CEP104 (centrosomal protein 104)
- CHD7 (chromodomain helicase DNA binding protein 7)
- CHIC1 (cysteine rich hydrophobic domain 1)
- DRP2 (dystrophin related protein 2)
- EWSR1 (EWS RNA binding protein 1)
- GALNT1 (polypeptide N-acetylgalactosaminyltransferase 1)
- GNA12 (G protein subunit alpha 12)
- HIVEP3 (HIVEP zinc finger 3)
- IPPK (inositol-pentakisphosphate 2-kinase)
- LARP1 (La ribonucleoprotein domain family member 1)
- LRATD1 (LRAT domain containing 1)
- NR1H3 (nuclear receptor subfamily 1 group H member 3)
- OFD1 (OFD1, centriole and centriolar satellite protein)
- RAB30 (RAB30, member RAS oncogene family)
- SAMD4A (sterile alpha motif domain containing 4A)
- SELENOT (selenoprotein T)
- SFXN2 (sideroflexin 2)
- SMURF1 (SMAD specific E3 ubiquitin protein ligase 1)
- TAB1 (TGF-beta activated kinase 1 (MAP3K7) binding protein 1)
- TARDBP (TAR DNA binding protein)
- TCF7L2 (transcription factor 7-like 2 (T-cell specific, HMG-box))
- TOR4A (torsin family 4 member A)
- TRAF3 (TNF receptor associated factor 3)
- XKR6 (XK related 6)
- ZMYM4 (zinc finger MYM-type containing 4)

Transcript models since retired from RefSeq, score 80 or more (72):
- XM_015286919
- XM_420237
- XM_004947772
- XM_015278478
- XM_015293915
- XM_015287588
- XM_015299304
- XM_004949285
- XM_015294872
- XM_015276115
- XM_015280079
- XM_015276116
- XM_015287823
- XM_015288121
- XM_015293465
- XM_004938092
- XM_015282686
- XM_004949283
- XM_015297573
- XM_004940366
- XM_015280445
- XM_015295865
- XM_015298061
- XM_015288745
- XM_015278480
- XM_015291093
- XM_015297806
- XM_004942018
- XM_015280450
- XM_015282684
- XM_004947774
- XM_015286918
- XM_015280444
- XM_015279443
- XM_004949280
- XM_015291195
- XM_015280077
- XM_015282680
- XM_015280443
- XM_015290365
- XM_004949282
- XM_015288128
- XM_015289832
- XM_015279442
- XM_015280446
- XM_015301808
- XM_004939868
- XM_015294376
- XM_015282683
- XM_015292124
- XM_004942242
- XM_421181
- XM_015287818
- XM_015278482
- XM_004949281
- XM_015280448
- XM_015298059
- XM_015286917
- XM_015286916
- XM_015287107
- XM_015279663
- XM_015280082
- XM_015287106
- XM_015290364
- XM_015282682
- XM_015272814
- XM_015279660
- XM_015296942
- XM_001233410
- XM_004949286
- XM_015286920
- XM_015280081
